# Bejel

Organism: Homo sapiens
Source: Enrichr library Rare Diseases AutoRIF ARCHS4 Predictions
Set type: genes associated with a disease
Resource: https://amp.pharm.mssm.edu/geneshot/

Genes (200):
ABCD1, ACP5, ACSL1, ADA2, ADAM8, ADGRE2, ADORA2A, AMPD3, ANXA11, AOAH, AP5B1, APOBR, AQP9, ARAP1, ARHGEF11, ARHGEF2, ARRB2, BCL3, C1QA, C1QC, C3AR1, C5AR1, CAPG, CCR1, CCR5,
CCRL2, CD14, CD163, CD274, CD4, CD40, CD68, CEBPB, CHMP4B, CHST11, CHST15, CMKLR1, CREG1, CSF1R, CSF2RB, CTSB, CTSD, CTSH, CTSS, CTSZ, CXCL16, CYBA, CYBB, CYTH1, CYTH4,
DHX58, EFHD2, EHBP1L1, EHD1, ELF4, ELL, EMILIN2, FCER1G, FCGRT, FERMT3, FGR, FLVCR2, FMNL1, FTL, GAA, GAK, GBP2, GM2A, GMIP, GNAI2, GPR84, GRAMD1A, GRINA, GRN, HCK,
HCLS1, HELZ2, HK3, HLA-A, HLA-DRB1, HLA-E, ICAM1, IFI30, IFNGR2, IL10RA, IL17RA, IL1RN, IL6R, IRF5, ITGAM, ITGAX, KCNQ1, LAMP1, LAP3, LAPTM5, LCP1, LCP2, LGALS9, LILRA6, LILRB1,
LILRB2, LILRB3, LILRB4, LITAF, LRRC25, LYN, MAN2B1, MAPKAPK2, MGAT1, MMP19, MMP9, MOB3C, MPEG1, MX2, MYO9B, NADK, NCF2, NCKAP1L, NFKB1, NFKB2, NFKBIE, NINJ1, NOD2, NPL, NUCB1,
OGFR, OSCAR, PARP10, PARP12, PFKFB3, PIK3AP1, PIK3R5, PILRA, PIM3, PLAUR, PLCB2, PLEKHM2, PLEKHO1, PLEKHO2, PPM1M, PPP1R18, PRKCD, PSAP, PTAFR, RAB20, RAB7B, RAPGEF1, RELB, RHOG, RIN3,
RNF19B, RPS6KA1, SBNO2, SECTM1, SH3BP1, SIGLEC1, SIGLEC9, SIRPA, SLAMF7, SLC15A3, SLC2A6, SLC43A2, SLC7A7, SPHK1, SPI1, SQOR, SRC, STAB1, STAT5A, STAT6, STK40, STX11, STXBP2, TAP1, TBXAS1,
TCIRG1, TGFB1, THEMIS2, TICAM1, TLR2, TLR4, TLR8, TMBIM1, TMEM127, TNFAIP2, TNFRSF14, TNFRSF1B, TNFSF13, TNIP1, TOM1, TPP1, TRAF1, TRIM25, TYMP, TYROBP, UNC93B1, VASP, VAV1, VSIG4, ZC3H12A
